# resistance to chemicals: decreased (diltiazem hydrochloride)

Organism: Saccharomyces cerevisiae S288C
Source: Saccharomyces Genome Database phenotype annotations

Genes whose perturbation gives this phenotype (11):
- BIT61 (Bit61p): null, large-scale survey PMID:10407277
- YGR226C: null, large-scale survey PMID:10407277
- MSB3 (Rab GTPase-activating protein MSB3): null, homozygous diploid PMID:20872164
- OCA2 (Oca2p): null, large-scale survey PMID:10407277
- RGD1 (GTPase-activating protein RGD1): null, large-scale survey PMID:10407277
- GRX7 (glutathione-disulfide reductase GRX7): null, large-scale survey PMID:10407277
- TLG2 (t-SNARE syntaxin TLG2): null, large-scale survey PMID:10407277
- ZAP1 (Zap1p): null, large-scale survey PMID:10407277
- LAA1 (AP-1 complex accessory protein LAA1): null, large-scale survey PMID:10407277
- RCY1 (Rcy1p): null, large-scale survey PMID:10407277
- EDE1 (Ede1p): null, large-scale survey PMID:10407277

Parent terms: is a resistance to chemicals: decreased
